GPI-linked ephrin receptor activity
Rattus norvegicus, Gene Ontology annotations

Combining with a GPI-anchored ephrin to initiate a change in cell activity.

Identifier: GO:0005004
Synonyms: GPI-linked Eph receptor activity
Parent terms: is a ephrin receptor activity
Aspect: molecular function
Evidence codes: IDA direct assay; IEA electronic annotation; ISO sequence orthology; ISS sequence or structural similarity

Genes annotated directly (7):
- Epha3 (Eph receptor A3): enables, ISS; ISO
- Epha4 (Eph receptor A4): enables, ISS; IEA; ISO
- Epha5 (EPH receptor A5): enables, ISS; ISO
- Epha7 (Eph receptor A7): enables, ISS; IEA; ISO
- Epha8 (Eph receptor A8): enables, ISS; ISO
- Ntrk1 (neurotrophic receptor tyrosine kinase 1): enables, IDA (part of neurotrophin TRK receptor signaling pathway) PMID:19036963
- Ntrk3 (neurotrophic receptor tyrosine kinase 3): enables, IDA (part of neurotrophin TRK receptor signaling pathway) PMID:19036963
